# potassium channel complex

Organism: Sus scrofa
Source: Gene Ontology annotations
Aspect: cellular component
Evidence codes: IEA electronic annotation

An ion channel complex through which potassium ions pass.

Genes annotated directly: part of, IEA (6):
AKAP9, CCDC51, KCNAB1, KCNK1, KCNK4, KCNQ1

Further genes annotated to more specific terms (70):
- ABCC8 (ATP binding cassette subfamily C member 8)
- AMIGO1 (adhesion molecule with Ig like domain 1)
- CTTN (cortactin)
- DPP10 (dipeptidyl peptidase like 10)
- DPP6 (dipeptidyl peptidase like 6)
- GRIK2 (glutamate ionotropic receptor kainate type subunit 2)
- GRIK3 (glutamate ionotropic receptor kainate type subunit 3)
- GRIK5 (glutamate ionotropic receptor kainate type subunit 5)
- HCN1 (hyperpolarization activated cyclic nucleotide gated potassium channel 1)
- HCN2 (hyperpolarization activated cyclic nucleotide gated potassium and sodium channel 2)
- HCN3 (hyperpolarization activated cyclic nucleotide gated potassium channel 3)
- HCN4 (hyperpolarization activated cyclic nucleotide gated potassium channel 4)
- KCNA1 (potassium voltage-gated channel subfamily A member 1)
- KCNA10 (potassium voltage-gated channel subfamily A member 10)
- KCNA2 (potassium voltage-gated channel subfamily A member 2)
- KCNA3 (potassium voltage-gated channel subfamily A member 3)
- KCNA4 (potassium voltage-gated channel subfamily A member 4)
- KCNA5 (potassium voltage-gated channel subfamily A member 5)
- KCNA6 (potassium voltage-gated channel subfamily A member 6)
- KCNA7 (potassium voltage-gated channel subfamily A member 7)
- KCNAB3 (potassium voltage-gated channel subfamily A regulatory beta subunit 3)
- KCNB1 (potassium voltage-gated channel subfamily B member 1)
- KCNB2 (potassium voltage-gated channel subfamily B member 2)
- KCNC1 (potassium voltage-gated channel subfamily C member 1)
- KCNC2 (potassium voltage-gated channel subfamily C member 2)
- KCNC3 (potassium voltage-gated channel subfamily C member 3)
- KCNC4 (potassium voltage-gated channel subfamily C member 4)
- KCND1 (potassium voltage-gated channel subfamily D member 1)
- KCND2 (potassium voltage-gated channel subfamily D member 2)
- KCND3 (potassium voltage-gated channel subfamily D member 3)
- KCNE1 (potassium voltage-gated channel subfamily E regulatory subunit 1)
- KCNE2 (potassium voltage-gated channel subfamily E regulatory subunit 2)
- KCNE4 (potassium voltage-gated channel subfamily E regulatory subunit 4)
- KCNE5 (potassium voltage-gated channel subfamily E regulatory subunit 5)
- KCNF1 (potassium voltage-gated channel modifier subfamily F member 1)
- KCNG1 (potassium voltage-gated channel modifier subfamily G member 1)
- KCNG2 (potassium voltage-gated channel modifier subfamily G member 2)
- KCNG3 (potassium voltage-gated channel modifier subfamily G member 3)
- KCNG4 (potassium voltage-gated channel modifier subfamily G member 4)
- KCNH1 (potassium voltage-gated channel subfamily H member 1)
- KCNH2 (potassium voltage-gated channel subfamily H member 2)
- KCNH5 (potassium voltage-gated channel subfamily H member 5)
- KCNIP1 (potassium voltage-gated channel interacting protein 1)
- KCNIP3 (potassium voltage-gated channel interacting protein 3)
- KCNJ11 (potassium inwardly rectifying channel subfamily J member 11)
- KCNJ2 (potassium inwardly rectifying channel subfamily J member 2)
- KCNJ3 (potassium inwardly rectifying channel subfamily J member 3)
- KCNJ5 (potassium inwardly rectifying channel subfamily J member 5)
- KCNJ8 (potassium inwardly rectifying channel subfamily J member 8)
- KCNJ9 (potassium inwardly rectifying channel subfamily J member 9)
- KCNMB1 (potassium calcium-activated channel subfamily M regulatory beta subunit 1)
- KCNMB2 (potassium calcium-activated channel subfamily M regulatory beta subunit 2)
- KCNMB3 (potassium calcium-activated channel subfamily M regulatory beta subunit 3)
- KCNMB4 (potassium calcium-activated channel subfamily M regulatory beta subunit 4)
- KCNQ2 (potassium voltage-gated channel subfamily Q member 2)
- KCNQ3 (potassium voltage-gated channel subfamily Q member 3)
- KCNQ4 (potassium voltage-gated channel subfamily Q member 4)
- KCNQ5 (potassium voltage-gated channel subfamily Q member 5)
- KCNS1 (potassium voltage-gated channel modifier subfamily S member 1)
- KCNS2 (potassium voltage-gated channel modifier subfamily S member 2)
- KCNS3 (potassium voltage-gated channel modifier subfamily S member 3)
- KCNV1 (potassium voltage-gated channel modifier subfamily V member 1)
- KCNV2 (potassium voltage-gated channel modifier subfamily V member 2)
- LRRC26 (leucine rich repeat containing 26)
- LRRC3 (leucine rich repeat containing 3)
- LRRC38 (leucine rich repeat containing 38)
- LRRC3C (leucine rich repeat containing 3C)
- LRRC52 (leucine rich repeat containing 52)
- LRRC55 (leucine rich repeat containing 55)
- SLC5A3 (solute carrier family 5 member 3)

Identifier: GO:0034705
Parent terms: is a cation channel complex
Child terms with annotated genes: voltage-gated potassium channel complex (68); inward rectifying potassium channel (3); kainate selective glutamate receptor complex (3); mitochondrial ATP-gated potassium channel complex (1)
